Relations of Homo sapiens KDM1A in curated interaction databases, through Pathway Commons (part 1 of 2)

KDM1A interacts with ABCD3 (BioGRID) [PMID 34709266]; ABCF1 (IntAct/DIP) [PMID 26751641]; ACACA (BioGRID) [PMID 34709266]; ACACB (BioGRID) [PMID 34709266]; ACE2 (IntAct/BioGRID) [PMID 34031383]; ACTA2 (BioGRID) [PMID 34079125]; ADARB1 (BioGRID) [PMID 32433965]; ADNP (BioGRID) [PMID 34079125]; AHNAK (BioGRID) [PMID 34709266]; AKAP1 (BioGRID) [PMID 34709266]; AKAP8L (BioGRID) [PMID 34709266]; AKAP9 (IntAct/BioGRID) [PMID 23455924]; ALMS1 (BioGRID) [PMID 34079125, 34709266]; AMOT (BioGRID) [PMID 34709266]; ANAPC1 (BioGRID) [PMID 34709266]; ANKEF1 (IntAct/BioGRID) [PMID 23455924]; ANKFY1 (BioGRID) [PMID 34709266]; ANKHD1 (BioGRID) [PMID 34709266]; ANKRD17 (BioGRID) [PMID 34709266]; ANKRD23 (IntAct/BioGRID) [PMID 32296183]; ANKRD28 (BioGRID) [PMID 34709266]; ANKRD52 (BioGRID) [PMID 34709266]; AP1G2 (IntAct/BioGRID) [PMID 23455924]; AP2A1 (IntAct/DIP) [PMID 26751641]; APC (BioGRID) [PMID 34079125, 34709266].
KDM1A interacts with AR (BIND/IntAct/DIP/BioGRID/HPRD) [PMID 16079795, 17277772, 20228790, 27085459, 28611094, 33640491 and 2 more]; ARAF (BioGRID) [PMID 34709266]; ARHGAP15 (IntAct/BioGRID) [PMID 23455924]; ARHGAP21 (BioGRID) [PMID 34709266]; ARHGAP29 (IntAct/BioGRID) [PMID 23455924]; ARID5B (BioGRID) [PMID 34709266]; ARIH1 (BioGRID) [PMID 27565346]; ARRB2 (BioGRID) [PMID 34709266]; ARRDC1 (IntAct/BioGRID) [PMID 26186194, 28514442]; ASB10 (IntAct/BioGRID) [PMID 23455924]; ASB3 (IntAct/BioGRID) [PMID 23455924]; ASCC2 (IntAct/BioGRID/HPRD) [PMID 16169070]; ASCC3 (BioGRID) [PMID 34709266]; ATG16L1 (BioGRID) [PMID 29634390, 30196744]; ATG2B (BioGRID) [PMID 34709266]; ATP5MF (IntAct/BioGRID/HPRD) [PMID 16169070]; ATP5PB (BioGRID) [PMID 26186194]; ATP6V1B1 (IntAct/BioGRID) [PMID 23455924]; ATXN1 (IntAct/BioGRID) [PMID 25959826]; B9D2 (IntAct/BioGRID) [PMID 26638075]; BAG3 (BioGRID) [PMID 34709266]; BAHD1 (IntAct/BioGRID) [PMID 23455924]; BAIAP2 (IntAct/BioGRID) [PMID 23455924]; BAP1 (BioGRID) [PMID 34709266]; BATF (IntAct/BioGRID) [PMID 23455924].
KDM1A interacts with BCAT1 (IntAct/BioGRID) [PMID 23455924]; BCL11B (DIP) [PMID 19497860]; BCL3 (BioGRID) [PMID 20547759]; BCORL1 (BioGRID) [PMID 34709266]; BCR (BioGRID) [PMID 34709266]; BEND3 (BioGRID) [PMID 34709266]; BICD2 (BioGRID) [PMID 34709266]; BIRC2 (IntAct/BioGRID) [PMID 32296183]; BIRC3 (BioGRID) [PMID 30948266]; BIRC6 (BioGRID) [PMID 34709266]; BLZF1 (IntAct/BioGRID) [PMID 23455924]; BMAL1 (IntAct/BioGRID) [PMID 27173435]; BMP3 (IntAct/BioGRID) [PMID 23455924]; BRCA1 (BioGRID) [PMID 22990118, 26831064]; BRCA2 (BioGRID) [PMID 34709266]; BRD4 (BioGRID) [PMID 32416067]; BRMS1L (BioGRID) [PMID 34709266]; BUB1 (BioGRID) [PMID 34709266]; BUB1B (BioGRID) [PMID 34709266]; C15orf39 (BioGRID) [PMID 34709266]; C18orf54 (IntAct/BioGRID) [PMID 23455924]; C19orf53 (IntAct/DIP) [PMID 26751641]; C4orf17 (IntAct/BioGRID) [PMID 23455924]; C8orf48 (IntAct/BioGRID) [PMID 23455924]; C8orf74 (IntAct/BioGRID) [PMID 23455924].
KDM1A interacts with C9orf78 (BioGRID) [PMID 35241646]; CACUL1 (IntAct) [PMID 23178685]; CAGE1 (IntAct/BioGRID) [PMID 32296183]; CAMK2G (BioGRID) [PMID 34709266]; CAMSAP1 (BioGRID) [PMID 34709266]; CAMSAP3 (BioGRID) [PMID 34709266]; CARD10 (IntAct/BioGRID) [PMID 32296183]; CARM1 (BioGRID) [PMID 31833203]; CASP8AP2 (BioGRID) [PMID 34709266]; CAVIN1 (IntAct/BioGRID) [PMID 27173435]; CBFA2T3 (DIP/BioGRID) [PMID 19497860, 26593974]; CBX1 (IntAct/BioGRID) [PMID 26496610, 35271311]; CCDC121 (IntAct/BioGRID) [PMID 23455924]; CCDC14 (IntAct/BioGRID) [PMID 23455924, 32296183]; CCDC172 (IntAct/BioGRID) [PMID 23455924]; CCDC33 (BioGRID) [PMID 32296183]; CCDC74A (IntAct/BioGRID) [PMID 23455924]; CCDC74B (IntAct/BioGRID) [PMID 23455924]; CCDC85C (BioGRID) [PMID 34709266]; CCDC88A (BioGRID) [PMID 34709266]; CCDC90B (IntAct/BioGRID/HPRD) [PMID 16169070]; CCDC93 (IntAct/BioGRID) [PMID 27173435]; CCT8 (BioGRID) [PMID 34709266]; CD2AP (BioGRID) [PMID 34709266]; CDC23 (IntAct/BioGRID) [PMID 23455924, 34709266].
KDM1A interacts with CDC34 (BioGRID) [PMID 29564676]; CDC5L (IntAct/BioGRID) [PMID 17043677, 20467437, 31413325, 35831314]; CDCA4 (IntAct/BioGRID) [PMID 23455924]; CDCA5 (IntAct/BioGRID) [PMID 23455924]; CDKN1A (BioGRID) [PMID 26062444]; CENPF (BioGRID) [PMID 34709266]; CENPQ (IntAct/BioGRID) [PMID 23455924]; CEP131 (BioGRID) [PMID 34079125, 34709266]; CEP152 (BioGRID) [PMID 34079125]; CEP162 (IntAct/BioGRID) [PMID 23455924]; CEP350 (BioGRID) [PMID 34079125]; CEP44 (BioGRID) [PMID 34079125, 34709266]; CEP57 (IntAct/BioGRID) [PMID 32296183]; CEP70 (IntAct/BioGRID) [PMID 23455924]; CEP76 (IntAct/BioGRID) [PMID 32296183]; CFAP100 (IntAct/BioGRID) [PMID 23455924]; CHD1 (IntAct/DIP) [PMID 26751641]; CHD3 (IntAct/DIP/BioGRID) [PMID 19497860, 19703393, 21937684, 34709266, 35831314]; CHD4 (DIP/BioGRID/HPRD) [PMID 12493763, 19497860, 21670149, 34709266, 35831314]; CHD6 (BioGRID) [PMID 34709266]; CHD7 (BioGRID) [PMID 34709266]; CHD8 (BioGRID) [PMID 34709266]; CIC (BioGRID) [PMID 29844126]; CIP2A (BioGRID) [PMID 34709266]; CIT (BioGRID) [PMID 31586073].
KDM1A interacts with CKAP5 (BioGRID) [PMID 34709266]; CLOCK (IntAct/BioGRID) [PMID 27173435]; CLP1 (BioGRID) [PMID 34709266]; CLU (BioGRID) [PMID 26062444]; COIL (IntAct/BioGRID) [PMID 32296183]; COPB2 (IntAct/DIP) [PMID 26751641]; COPG2 (BioGRID) [PMID 34709266]; COPS2 (BioGRID) [PMID 26344197]; COPS3 (BioGRID) [PMID 35831314]; CPSF2 (BioGRID) [PMID 35831314]; CRBN (IntAct/BioGRID) [PMID 23455924]; CRK (BioGRID) [PMID 34709266]; CRKL (BioGRID) [PMID 34709266]; CRLF3 (IntAct/BioGRID) [PMID 23455924]; CRTC1 (BioGRID) [PMID 34709266]; CRYAA (BioGRID) [PMID 33961781]; CRYBG3 (BioGRID) [PMID 34079125, 34709266]; CSNK1A1 (BioGRID) [PMID 27501329]; CSNK2A1 (IntAct/BioGRID) [PMID 24486797, 25999347, 32707033]; CSNK2A2 (BioGRID) [PMID 25999347]; CSNK2B (BioGRID) [PMID 35271311]; CSTF2T (BioGRID) [PMID 34709266]; CSTPP1 (BioGRID) [PMID 34079125, 34709266]; CTBP1 (IntAct/BioGRID) [PMID 16079794, 16140033, 17967884, 20547759, 25228645, 26186194 and 6 more]; CTBP2 (IntAct/BioGRID) [PMID 25228645, 28947780, 30585266, 35271311, 36414381].
KDM1A interacts with CTNNB1 (IntAct) [PMID 25753001]; CUL3 (BioGRID) [PMID 35563538]; CUX1 (BioGRID) [PMID 34709266]; DBF4B (IntAct/BioGRID) [PMID 23455924]; DCP1A (BioGRID) [PMID 34709266]; DCTN1 (BioGRID) [PMID 34709266]; DDX24 (IntAct/DIP) [PMID 26751641]; DENND4C (BioGRID) [PMID 34709266]; DHX9 (IntAct/DIP) [PMID 26751641]; DIAPH3 (BioGRID) [PMID 34709266]; DLG5 (BioGRID) [PMID 34079125]; DNAAF4 (IntAct/BioGRID) [PMID 23455924]; DNAJA1 (BioGRID) [PMID 35831314]; DNAJA3 (IntAct/BioGRID) [PMID 23455924]; DNAJC13 (BioGRID) [PMID 34709266]; DNAJC6 (BioGRID) [PMID 28675297]; DNMT1 (BioGRID) [PMID 21670149, 22278882, 31130994]; DNTTIP1 (IntAct/BioGRID) [PMID 23455924]; DOCK7 (BioGRID) [PMID 34709266]; DOK4 (BioGRID) [PMID 26186194, 33961781]; DRG2 (BioGRID) [PMID 34709266]; DSP (BioGRID) [PMID 34709266]; DST (BioGRID) [PMID 34709266]; DVL1 (BioGRID) [PMID 34709266]; DVL2 (BioGRID) [PMID 34079125, 34709266].
KDM1A interacts with DVL3 (BioGRID) [PMID 34079125, 34709266]; DYNLL1 (IntAct/BioGRID) [PMID 20360068, 33961781, 35271311]; DYNLL2 (BioGRID) [PMID 33961781, 35271311]; DYNLT1 (BioGRID) [PMID 26638075]; DZIP3 (IntAct/BioGRID) [PMID 27173435]; E2F1 (BioGRID) [PMID 20603083, 21320024]; E2F3 (IntAct) [PMID 22157815]; E2F4 (BioGRID) [PMID 35253629]; E2F6 (BioGRID) [PMID 34709266]; ECE2 (IntAct/BioGRID) [PMID 26186194, 28514442, 33961781]; ECI2 (IntAct/BioGRID) [PMID 23455924]; ECPAS (BioGRID) [PMID 34709266]; ECT2 (BioGRID) [PMID 22990118]; EED (BioGRID) [PMID 24457600]; EEF1AKMT4 (BioGRID) [PMID 26186194, 28514442, 33961781]; EEF1AKMT4-ECE2 (BioGRID) [PMID 26186194, 28514442, 33961781]; EFTUD2 (BioGRID) [PMID 35831314]; EGLN3 (BioGRID) [PMID 26972000]; EHBP1 (BioGRID) [PMID 34709266]; EHMT1 (BioGRID) [PMID 35831314]; EHMT2 (IntAct/DIP/BioGRID) [PMID 26028330, 26751641, 35831314]; EIF2AK1 (BioGRID) [PMID 34079125]; EIF4ENIF1 (BioGRID) [PMID 34709266]; ELAVL4 (IntAct) [PMID 32814053]; ELOF1 (IntAct/BioGRID) [PMID 23455924].
KDM1A interacts with ELP6 (BioGRID) [PMID 34709266]; EML4 (BioGRID) [PMID 35831314]; ENTR1 (BioGRID) [PMID 34079125]; EP300 (BioGRID) [PMID 17289570]; EPAS1 (BioGRID) [PMID 23275444]; EPB41L3 (BioGRID) [PMID 34709266]; EPS15 (BioGRID) [PMID 34709266]; ERC1 (BioGRID) [PMID 34079125, 34709266]; ESCO1 (BioGRID) [PMID 20331966]; ESCO2 (BioGRID) [PMID 18501190]; ESR1 (IntAct/BioGRID) [PMID 17289570, 23403292, 31527615]; ESR2 (BioGRID) [PMID 29509190]; EXOC1 (IntAct/BioGRID) [PMID 17043677, 31413325]; EXOC4 (BioGRID) [PMID 34709266]; EXOC7 (IntAct/BioGRID) [PMID 32296183]; EZH2 (IntAct/BioGRID) [PMID 23455924, 31130994]; FAM110D (BioGRID) [PMID 33961781]; FAM161A (IntAct/BioGRID) [PMID 32296183]; FAM193A (BioGRID) [PMID 34709266]; FAM204A (IntAct/BioGRID) [PMID 32296183]; FAM9A (IntAct/BioGRID) [PMID 23455924]; FANCD2 (BioGRID) [PMID 31180492]; FAR1 (BioGRID) [PMID 34709266]; FASN (BioGRID) [PMID 34709266]; FBLN5 (HPRD) [PMID 12493763, 15325272].
KDM1A interacts with FBRS (BioGRID) [PMID 34709266]; FBXW7 (BioGRID) [PMID 31152129]; FGF1 (BioGRID) [PMID 26186194, 33961781]; FGG (BioGRID) [PMID 33961781]; FIGNL1 (IntAct/BioGRID) [PMID 23455924]; FKBP4 (BioGRID) [PMID 34079125]; FLII (BioGRID) [PMID 35831314]; FLNA (BioGRID) [PMID 34709266]; FLNB (BioGRID) [PMID 34709266]; FOXC1 (BioGRID) [PMID 34551306]; FOXG1 (BioGRID) [PMID 25609649]; FOXP4-AS1 (BioGRID) [PMID 29859193]; FYCO1 (IntAct/BioGRID) [PMID 23455924]; FYN (IntAct/BioGRID) [PMID 23455924]; GABPB2 (IntAct/BioGRID) [PMID 23455924]; GAPVD1 (BioGRID) [PMID 34709266]; GAS8 (IntAct/BioGRID) [PMID 32296183]; GATA2 (IntAct/BioGRID) [PMID 35140242]; GATA3 (IntAct/BioGRID) [PMID 26028330, 31409898, 35140242]; GATA4 (BioGRID) [PMID 35182466]; GCC1 (IntAct/BioGRID) [PMID 32296183]; GCC2 (BioGRID) [PMID 34079125, 34709266]; GCN1 (BioGRID) [PMID 34709266]; GDF9 (IntAct/BioGRID/HPRD) [PMID 16169070]; GEMIN2 (BioGRID) [PMID 34709266].
KDM1A interacts with GEMIN4 (BioGRID) [PMID 34709266]; GEMIN5 (BioGRID) [PMID 34709266]; GFI1 (BioGRID) [PMID 17707228]; GFI1B (BioGRID) [PMID 17707228, 28667074]; GIGYF2 (BioGRID) [PMID 34709266]; GLMN (BioGRID) [PMID 34079125]; GLYR1 (IntAct/BioGRID) [PMID 23455924]; GOLGA2 (IntAct/BioGRID) [PMID 25416956, 32296183]; GOLGA3 (BioGRID) [PMID 34709266]; GOLGA5 (IntAct/BioGRID) [PMID 27173435, 34709266]; GOLGA6A (IntAct/BioGRID) [PMID 32296183]; GOLGB1 (BioGRID) [PMID 34079125, 34709266]; GPATCH2L (IntAct/BioGRID) [PMID 23455924]; GPRASP2 (BioGRID) [PMID 34709266]; GRHL1 (IntAct) [PMID 35013237]; GRIPAP1 (IntAct/BioGRID) [PMID 27173435]; GSE1 (IntAct/BioGRID) [PMID 12493763, 16079794, 21258344, 34079125, 34709266, 35831314]; GSK3B (BioGRID) [PMID 27501329]; GSTCD (IntAct/BioGRID) [PMID 23455924]; GTF2I (BioGRID/HPRD) [PMID 12493763, 35831314]; GTPBP2 (IntAct/BioGRID) [PMID 23455924]; H2AC4 (BioGRID) [PMID 34079125]; H2AC8 (BioGRID) [PMID 34079125]; H2BC10 (BioGRID) [PMID 34079125]; H2BC21 (BioGRID) [PMID 35271311].
KDM1A interacts with H2BC4 (BioGRID) [PMID 34079125]; H2BC5 (BioGRID) [PMID 34079125]; H2BC6 (BioGRID) [PMID 34079125]; H2BC7 (BioGRID) [PMID 34079125]; H2BC8 (BioGRID) [PMID 34079125]; H2BC9 (IntAct/BioGRID) [PMID 30021884]; H3-3A (BIND/BioGRID) [PMID 16079795, 36089195]; H3-3B (BIND/BioGRID) [PMID 16079795, 36089195]; H3-4 (BIND/IntAct/HPRD) [PMID 15620353, 17537733]; H3-5 (IntAct/BioGRID) [PMID 23455924]; H3C1 (IntAct/DIP/BioGRID) [PMID 16079794, 16140033, 16223729, 16956976, 17529991, 20228790 and 4 more]; H3C10 (IntAct/DIP/BioGRID) [PMID 16079794, 16140033, 16223729, 16956976, 17529991, 20228790 and 4 more]; H3C11 (IntAct/DIP/BioGRID) [PMID 16079794, 16140033, 16223729, 16956976, 17529991, 20228790 and 4 more]; H3C12 (IntAct/DIP/BioGRID) [PMID 16079794, 16140033, 16223729, 16956976, 17529991, 20228790 and 4 more]; H3C13 (BioGRID) [PMID 15620353, 17687328, 34079125]; H3C14 (BioGRID) [PMID 15620353, 17687328, 34079125]; H3C15 (BioGRID) [PMID 15620353, 17687328, 34079125]; H3C2 (IntAct/DIP/BioGRID) [PMID 16079794, 16140033, 16223729, 16956976, 17529991, 20228790 and 4 more]; H3C3 (IntAct/DIP/BioGRID) [PMID 16079794, 16140033, 16223729, 16956976, 17529991, 20228790 and 4 more]; H3C4 (IntAct/DIP/BioGRID) [PMID 16079794, 16140033, 16223729, 16956976, 17529991, 20228790 and 4 more]; H3C6 (IntAct/DIP/BioGRID) [PMID 16079794, 16140033, 16223729, 16956976, 17529991, 20228790 and 4 more]; H3C7 (IntAct/DIP/BioGRID) [PMID 16079794, 16140033, 16223729, 16956976, 17529991, 20228790 and 4 more]; H3C8 (IntAct/DIP/BioGRID) [PMID 16079794, 16140033, 16223729, 16956976, 17529991, 20228790 and 4 more]; H4C1 (BioGRID) [PMID 30804502, 34079125]; H4C11 (BioGRID) [PMID 30804502, 34079125].
KDM1A interacts with H4C12 (BioGRID) [PMID 30804502, 34079125]; H4C13 (BioGRID) [PMID 30804502, 34079125]; H4C14 (BioGRID) [PMID 30804502, 34079125]; H4C15 (BioGRID) [PMID 30804502, 34079125]; H4C16 (BioGRID) [PMID 30804502, 34079125]; H4C2 (BioGRID) [PMID 30804502, 34079125]; H4C3 (BioGRID) [PMID 30804502, 34079125]; H4C4 (BioGRID) [PMID 30804502, 34079125]; H4C5 (BioGRID) [PMID 30804502, 34079125]; H4C6 (BioGRID) [PMID 30804502, 34079125]; H4C8 (BioGRID) [PMID 30804502, 34079125]; H4C9 (BioGRID) [PMID 30804502, 34079125]; HAUS1 (IntAct/BioGRID) [PMID 23455924]; HAUS3 (IntAct/BioGRID) [PMID 23455924]; HAUS6 (IntAct/BioGRID) [PMID 23455924, 27173435, 34079125, 34709266]; HDAC1 (IntAct/DIP/BioGRID/HPRD) [PMID 11102443, 11171972, 12032298, 12493763, 16079794, 16140033 and 24 more]; HDAC11 (IntAct/BioGRID) [PMID 23752268]; HDAC2 (IntAct/DIP/BioGRID/HPRD) [PMID 9804427, 11102443, 12032298, 12493763, 16079794, 17805299 and 18 more]; HDAC3 (IntAct/BioGRID) [PMID 21258344, 21670149, 23752268]; HDAC5 (BioGRID) [PMID 27212032, 34709266]; HDAC6 (IntAct/BioGRID) [PMID 23752268]; HESX1 (IntAct/BioGRID) [PMID 23455924]; HIF1AN (BioGRID) [PMID 26972000]; HIVEP1 (BioGRID) [PMID 34709266]; HMG20A (IntAct/BioGRID) [PMID 16140033, 21258344, 25639869, 26496610, 27173435, 28514442 and 2 more].
KDM1A interacts with HMG20B (IntAct/BioGRID/HPRD) [PMID 12032298, 12493763, 16079794, 16140033, 21258344, 26186194 and 4 more]; HMGN5 (BioGRID) [PMID 35271311]; HNF4A (IntAct/BioGRID) [PMID 35140242]; HNRNPC (BioGRID) [PMID 35831314]; HOMER3 (IntAct/BioGRID) [PMID 32296183]; HOXA1 (IntAct/BioGRID) [PMID 23455924]; HSPA1A (BioGRID) [PMID 16140033, 34079125, 34709266, 35831314]; HSPA1B (BioGRID) [PMID 16140033, 34079125, 34709266, 35831314]; HSPA6 (BioGRID) [PMID 34709266]; HSPA7 (BioGRID) [PMID 16140033, 34079125, 34709266, 35831314]; HSPB1 (BioGRID) [PMID 34709266]; HTR4 (HPRD) [PMID 12493763]; HTT (IntAct/BioGRID) [PMID 25959826]; HUWE1 (BioGRID) [PMID 34709266]; ICE1 (BioGRID) [PMID 34709266]; ID2 (IntAct/BioGRID) [PMID 23455924]; IFI35 (IntAct/BioGRID) [PMID 23455924]; IFT74 (BioGRID) [PMID 34079125, 34709266]; IGFBP4 (IntAct/BioGRID) [PMID 23455924]; IK (IntAct/BioGRID) [PMID 23455924]; IKBIP (IntAct/BioGRID) [PMID 23455924]; IKBKG (BioGRID) [PMID 34709266]; IKZF1 (BioGRID) [PMID 35583604]; IKZF3 (BioGRID) [PMID 35583604]; IL16 (IntAct/BioGRID) [PMID 23455924].
KDM1A interacts with IMMT (IntAct/BioGRID/HPRD) [PMID 16169070]; INPP5F (BioGRID) [PMID 34709266]; INSM1 (BioGRID) [PMID 28667074]; INTS2 (IntAct/BioGRID) [PMID 23455924]; IRAK1 (BioGRID) [PMID 34709266]; IRS2 (BioGRID) [PMID 34709266]; IRS4 (BioGRID) [PMID 34709266]; ISL1 (IntAct/BioGRID) [PMID 23455924]; ITGB3BP (IntAct/BioGRID) [PMID 23455924]; ITSN2 (BioGRID) [PMID 22558309]; JRK (IntAct/BioGRID) [PMID 32296183]; JUN (IntAct) [PMID 25609649]; KANSL1 (IntAct/BioGRID) [PMID 23455924]; KASH5 (IntAct/BioGRID) [PMID 23455924]; KAT14 (BioGRID) [PMID 34709266]; KBTBD4 (BioGRID) [PMID 33417871, 35379950]; KDM2B (BioGRID) [PMID 34709266]; KDM5B (BioGRID) [PMID 21937684]; KEAP1 (BioGRID) [PMID 34709266]; KHDRBS1 (BioGRID) [PMID 35831314]; KIAA0408 (IntAct/BioGRID) [PMID 23455924]; KIAA1217 (BioGRID) [PMID 34079125]; KIAA1671 (BioGRID) [PMID 34709266]; KIF14 (BioGRID) [PMID 34709266]; KIF15 (BioGRID) [PMID 34079125, 34709266].
KDM1A interacts with KIF20B (BioGRID) [PMID 34709266]; KIF2A (IntAct/DIP) [PMID 26751641]; KIF5B (BioGRID) [PMID 22939629]; KIFBP (BioGRID) [PMID 34079125]; KIFC3 (IntAct/BioGRID) [PMID 23455924, 32296183]; KLC1 (BioGRID) [PMID 34709266]; KLC3 (BioGRID) [PMID 25416956]; KLF3 (IntAct/BioGRID) [PMID 23455924, 35140242]; KLHDC4 (IntAct/BioGRID) [PMID 23455924]; KMT2B (BioGRID) [PMID 34709266]; KMT2D (BioGRID) [PMID 34709266]; KNL1 (BioGRID) [PMID 34709266]; KRT15 (IntAct/BioGRID) [PMID 32296183]; KRT17 (IntAct/BioGRID) [PMID 23455924]; KRT19 (IntAct/BioGRID) [PMID 23455924]; KRT222 (IntAct/BioGRID) [PMID 23455924]; KRT31 (IntAct/BioGRID) [PMID 32296183]; KRT33B (IntAct/BioGRID) [PMID 23455924, 32296183]; KRT35 (IntAct/BioGRID) [PMID 32296183]; KRT38 (BioGRID) [PMID 25416956]; KRT39 (IntAct/BioGRID) [PMID 32296183]; KRT40 (IntAct/BioGRID) [PMID 32296183]; KRT6A (IntAct/BioGRID) [PMID 23455924]; KRT6B (IntAct/BioGRID) [PMID 23455924]; KRT7 (IntAct/BioGRID) [PMID 23455924].
KDM1A interacts with L3MBTL3 (IntAct/BioGRID) [PMID 23455924, 24981860, 34079125, 34709266]; LDB1 (DIP) [PMID 19497860]; LENG8 (IntAct/BioGRID) [PMID 23455924]; LINC00511 (BioGRID) [PMID 31646568]; LINC02875 (IntAct/BioGRID) [PMID 23455924]; LLGL2 (BioGRID) [PMID 33961781]; LMAN1 (BioGRID) [PMID 34709266]; LOXL4 (IntAct/BioGRID) [PMID 23455924]; LRBA (BioGRID) [PMID 34709266]; LRRC49 (BioGRID) [PMID 34709266]; LTF (BioGRID) [PMID 24981860]; LUZP1 (BioGRID) [PMID 34709266]; LYL1 (DIP) [PMID 19497860]; LZTS1 (IntAct/BioGRID) [PMID 32296183]; MALT1 (IntAct/BioGRID) [PMID 23455924]; MAML1 (IntAct) [PMID 23022380]; MAML2 (BioGRID) [PMID 34709266]; MAP7D1 (BioGRID) [PMID 34709266]; MAPT (IntAct/BioGRID) [PMID 26269332, 36634849]; MARCHF5 (BioGRID) [PMID 34964862]; MAX (IntAct/BioGRID) [PMID 27173435]; MBD2 (BioGRID) [PMID 17634443, 35831314]; MBD3 (IntAct/BioGRID) [PMID 19703393, 21937684, 23455924, 35831314]; MBD4 (IntAct/BioGRID) [PMID 23455924]; MCCC1 (BioGRID) [PMID 34709266].
KDM1A interacts with MCCC2 (BioGRID) [PMID 34709266]; MCM7 (BioGRID) [PMID 34709266]; MCPH1 (IntAct/BioGRID) [PMID 23455924]; MCRS1 (IntAct/BioGRID) [PMID 23455924]; MECOM (BioGRID) [PMID 34709266]; MED12 (BioGRID) [PMID 34709266]; MED23 (IntAct/BioGRID) [PMID 25281560]; METTL18 (BioGRID) [PMID 23349634]; METTL21C (BioGRID) [PMID 23349634]; METTL27 (IntAct/BioGRID) [PMID 23455924]; MGA (BioGRID) [PMID 34709266]; MKRN2 (BioGRID) [PMID 32460013]; MLC1 (IntAct/BioGRID) [PMID 23455924]; MNS1 (IntAct/BioGRID) [PMID 23455924]; MOB3C (BioGRID) [PMID 37536630]; MORC4 (BioGRID) [PMID 34709266]; MRTFA (BioGRID) [PMID 34709266]; MRTFB (BioGRID) [PMID 34709266]; MTA1 (IntAct/BioGRID/HPRD) [PMID 12493763, 19703393, 21670149, 26028330, 35831314]; MTA2 (IntAct/BioGRID/HPRD) [PMID 12493763, 19703393, 21670149, 21937684, 35831314]; MTA3 (IntAct/BioGRID) [PMID 19703393, 21937684, 26028330]; MTCL2 (BioGRID) [PMID 34079125]; MTF2 (IntAct/BioGRID) [PMID 23455924]; MTHFD1 (IntAct/DIP) [PMID 26751641]; MTMR9 (IntAct/BioGRID) [PMID 23455924].